# TRIMIPRAMINE

Organism: Homo sapiens
Source: Enrichr library DGIdb Drug Targets 2024
Set type: protein targets of a drug or compound
Resource: https://dgidb.org/

Genes (29):
NEFM, GRIK4, GRIK2, CYP1A2, ADGRL3, HTR2A, DRD3, SLC6A2, EPHX1, CYP2D6, DDIT4, CYP2C9, HLA-A, CACNG2, CYP2B6, RGS4, CYP3A4, DRD1, CRHR1, CES1, COMT, BDNF, SLC6A4, HTR1A, FCHSD1,
RPTOR, CYP2C19, CBX1, AKT1
